Organism: Homo sapiens
Source: Human Phenotype Ontology gene annotations

Genes with this phenotype in their diseases (80):
- ADAMTSL2 (ADAMTS like 2): geleophysic dysplasia 1 (OMIM:231050, 13/15)
- ADNP (activity dependent neuroprotector homeobox): ADNP-related multiple congenital anomalies - intellectual disability - autism spectrum disorder (OMIM:615873, 14/58)
- AHDC1 (AT-hook DNA binding motif containing 1): AHDC1-related intellectual disability - obstructive sleep apnea - mild dysmorphism syndrome (OMIM:615829, 1/1)
- ARID2 (AT-rich interaction domain 2): Coffin-Siris syndrome 6 (OMIM:617808, 2/2)
- ATXN7L3 (ataxin 7 like 3): Harel-Tora neurodevelopmental syndrome (OMIM:621377, 1/9)
- B3GLCT (beta 3-glucosyltransferase): Peters plus syndrome (OMIM:261540, 38/49)
- B9D2 (B9 domain containing 2): Meckel syndrome, type 10 (OMIM:614175)
- BICRA (BRD4 interacting chromatin remodeling complex associated protein): Coffin-Siris syndrome 12 (OMIM:619325, 3/12)
- CACNA1G (calcium voltage-gated channel subunit alpha1 G): spinocerebellar ataxia 42, early-onset, severe, with neurodevelopmental deficits (OMIM:618087, 1/4)
- CDC42BPB (CDC42 binding protein kinase beta): Chilton-Okur-Chung neurodevelopmental syndrome (OMIM:619841, 1/14)
- CEP55 (centrosomal protein 55): multinucleated neurons-anhydramnios-renal dysplasia-cerebellar hypoplasia-hydranencephaly syndrome (OMIM:236500)
- CTCF (CCCTC-binding factor): CTCF-related neurodevelopmental disorder (OMIM:615502, 1/46)
- DDR2 (discoidin domain receptor tyrosine kinase 2): warburg-cinotti syndrome (OMIM:618175, 5/5)
- DDX6 (DEAD-box helicase 6): intellectual developmental disorder with impaired language and dysmorphic facies (OMIM:618653, 2/4)
- DGCR2 (DiGeorge syndrome critical region gene 2): velocardiofacial syndrome (OMIM:192430)
- DGCR6 (DiGeorge syndrome critical region gene 6): velocardiofacial syndrome (OMIM:192430)
- DGCR8 (DGCR8 microprocessor complex subunit): velocardiofacial syndrome (OMIM:192430)
- DHX9 (DExH-box helicase 9): intellectual developmental disorder, autosomal dominant 75 (OMIM:620988, 1/1)
- DLK1 (delta like non-canonical Notch ligand 1): Kagami-Ogata syndrome due to maternal 14q32.2 microdeletion (ORPHA:254528, occasional)
- DNMT3A (DNA methyltransferase 3 alpha): Tatton-Brown-Rahman overgrowth syndrome (OMIM:615879, 11/11); Tatton-Brown-Rahman syndrome (ORPHA:404443, occasional)
- DOCK6 (dedicator of cytokinesis 6): Adams-Oliver syndrome 2 (OMIM:614219)
- EBP (EBP cholestenol delta-isomerase): MEND syndrome (OMIM:300960, 1/1)
- EDEM3 (ER degradation enhancing alpha-mannosidase like protein 3): congenital disorder of glycosylation, type 2v (OMIM:619493, 6/12)
- EFEMP2 (EGF-like fibulin extracellular matrix protein 2): cutis laxa, autosomal recessive, type 1B (OMIM:614437, 1/1)
- ESS2 (ess-2 spliceosome associated protein): velocardiofacial syndrome (OMIM:192430)
- FAT4 (FAT atypical cadherin 4): van Maldergem syndrome 2 (OMIM:615546, 1/1)
- FBXO11 (F-box protein 11): intellectual developmental disorder with dysmorphic facies and behavioral abnormalities (OMIM:618089, 2/20)
- FOXL2 (forkhead box L2): blepharophimosis, ptosis, and epicanthus inversus syndrome (OMIM:110100, 4/4)
- FRA10AC1 (FRA10A associated CGG repeat 1): neurodevelopmental disorder with growth retardation, dysmorphic facies, and corpus callosum abnormalities (OMIM:620113, 5/5)
- GABRA3 (gamma-aminobutyric acid type A receptor subunit alpha3): epilepsy, X-linked 2, with or without impaired intellectual development and dysmorphic features (OMIM:301091, 1/15)
- GATAD2B (GATA zinc finger domain containing 2B): severe intellectual disability-poor language-strabismus-grimacing face-long fingers syndrome (OMIM:615074); Severe intellectual disability-poor language-strabismus-grimacing face-long fingers syndrome (ORPHA:363686, occasional)
- GPC6 (glypican 6): autosomal recessive omodysplasia (OMIM:258315)
- HDAC4 (histone deacetylase 4): 2q37 microdeletion syndrome (OMIM:600430)
- HSPG2 (heparan sulfate proteoglycan 2): Schwartz-Jampel syndrome type 1 (OMIM:255800, 1/3)
- INTS1 (integrator complex subunit 1): neurodevelopmental disorder with cataracts, poor growth, and dysmorphic facies (OMIM:618571, 2/5)
- KCTD1 (potassium channel tetramerization domain containing 1): scalp-ear-nipple syndrome (OMIM:181270, very rare)
- KDM4B (lysine demethylase 4B): intellectual developmental disorder, autosomal dominant 65 (OMIM:619320, 1/9)
- KIF26A (kinesin family member 26A): cortical dysplasia, complex, with other brain malformations 11 (OMIM:620156, 1/4)
- KLHL20 (kelch like family member 20): neurodevelopmental disorder with early-onset seizures, facial dysmorphism, and behavioral abnormalities (OMIM:621390, 1/14)
- KMT2A (lysine methyltransferase 2A): Wiedemann-Steiner syndrome (OMIM:605130, 8/11)
- KPTN (kaptin, actin binding protein): Macrocephaly-developmental delay syndrome (ORPHA:397612, occasional)
- LARP7 (La ribonucleoprotein 7, transcriptional regulator): microcephalic primordial dwarfism, Alazami type (OMIM:615071, 7/9); Alazami syndrome (ORPHA:319671, frequent)
- MAPKAPK5 (MAPK activated protein kinase 5): neurocardiofaciodigital syndrome (OMIM:619869, 3/3)
- MED13 (mediator complex subunit 13): intellectual developmental disorder 61 (OMIM:618009)
- MEG3 (maternally expressed 3): Kagami-Ogata syndrome due to maternal 14q32.2 microdeletion (ORPHA:254528, occasional)
- MYCN (MYCN proto-oncogene, bHLH transcription factor): Feingold syndrome type 1 (OMIM:164280)
- NOTCH3 (notch receptor 3): autosomal recessive cerebral arteriopathy with subcortical infarcts and leukoencephalopathy 1 (OMIM:621295, 1/16)
- NSD1 (nuclear receptor binding SET domain protein 1): Sotos syndrome (OMIM:117550, 1/1)
- PCGF2 (polycomb group ring finger 2): turnpenny-fry syndrome (OMIM:618371, 5/13)
- PCNT (pericentrin): Microcephalic osteodysplastic primordial dwarfism type II (ORPHA:2637, occasional)
- PDE4D (phosphodiesterase 4D): PDE4D haploinsufficiency syndrome (ORPHA:439822, occasional)
- PGM3 (phosphoglucomutase 3): PGM3-CDG (ORPHA:443811, occasional)
- PHF6 (PHD finger protein 6): Borjeson-Forssman-Lehmann syndrome (OMIM:301900)
- PIK3CA (phosphatidylinositol-4,5-bisphosphate 3-kinase catalytic subunit alpha): Hemifacial Myohyperplasia (OMIM:606773, 4/5)
- POLR3A (RNA polymerase III subunit A): Wiedemann-Rautenstrauch syndrome (OMIM:264090, 1/3)
- PSMD12 (proteasome 26S subunit, non-ATPase 12): Stankiewicz-Isidor syndrome (OMIM:617516, 1/6)
- PYCR1 (pyrroline-5-carboxylate reductase 1): PYCR1-related de Barsy syndrome (OMIM:614438, 1/1)
- RBMX (RNA binding motif protein X-linked): intellectual developmental disorder, X-linked, syndromic, Shashi type (OMIM:300238, 7/7)
- RECQL4 (RecQ like helicase 4): Rothmund-Thomson syndrome type 2 (OMIM:268400, 3/3); rapadilino syndrome (OMIM:266280)
- RFX7 (regulatory factor X7): intellectual developmental disorder, autosomal dominant 71, with behavioral abnormalities (OMIM:620330, 1/14)
- RNU4-2 (RNA, U4 small nuclear 2): neurodevelopmental disorder with hypotonia, brain anomalies, distinctive facies, and absent language (OMIM:620851, 1/49)
- RPL10 (ribosomal protein L10): X-linked intellectual disability-cerebellar hypoplasia-spondylo-epiphyseal dysplasia syndrome (ORPHA:459070, occasional)
- RTL1 (retrotransposon Gag like 1): Kagami-Ogata syndrome due to maternal 14q32.2 microdeletion (ORPHA:254528, occasional)
- SLC6A17 (solute carrier family 6 member 17): Progressive essential tremor-speech impairment-facial dysmorphism-intellectual disability-abnormal behavior syndrome (ORPHA:457212, frequent); intellectual developmental disorder, autosomal recessive 48 (OMIM:616269, 5/5)
- SMAD4 (SMAD family member 4): Myhre syndrome (OMIM:139210, 18/19)
- SMARCA2 (SWI/SNF related BAF chromatin remodeling complex subunit ATPase 2): blepharophimosis-impaired intellectual development syndrome (OMIM:619293, 10/14); intellectual disability-sparse hair-brachydactyly syndrome (OMIM:601358)
- SPEN (spen family transcriptional repressor): Radio-Tartaglia syndrome (OMIM:619312, 3/32)
- SPOP (speckle type BTB/POZ protein): neurodevelopmental disorder with microcephaly and dysmorphic facies (OMIM:618828, 1/2)
- SRCAP (Snf2 related CREBBP activator protein): developmental delay, hypotonia, musculoskeletal defects, and behavioral abnormalities (OMIM:619595)
- TAF4 (TATA-box binding protein associated factor 4): intellectual developmental disorder, autosomal dominant 73 (OMIM:620450, 1/1)
- TBL1XR1 (TBL1X/Y related 1): Pierpont syndrome (ORPHA:487825, very frequent); Pierpont syndrome (OMIM:602342, 5/6)
- TBX1 (T-box transcription factor 1): velocardiofacial syndrome (OMIM:192430)
- TBX15 (T-box transcription factor 15): pelviscapular dysplasia (OMIM:260660, 2/2)
- TENM3 (teneurin transmembrane protein 3): microphthalmia, isolated, with coloboma 9 (OMIM:615145)
- TRIP12 (thyroid hormone receptor interactor 12): Clark-Baraitser syndrome (OMIM:617752, 4/7)
- TRMT1 (tRNA methyltransferase 1): intellectual developmental disorder, autosomal recessive 68 (OMIM:618302, 2/5)
- UBAP2L (ubiquitin associated protein 2 like): neurodevelopmental disorder with impaired language, behavioral abnormalities, and dysmorphic facies (OMIM:620494, 2/2)
- UBR5 (ubiquitin protein ligase E3 component n-recognin 5): neurodevelopmental disorder with speech delay and behavioral abnormalities (OMIM:621372, 1/1)
- WDR35 (WD repeat domain 35): cranioectodermal dysplasia 2 (OMIM:613610, 2/2)
- ZMYM2 (zinc finger MYM-type containing 2): neurodevelopmental-craniofacial syndrome with variable renal and cardiac abnormalities (OMIM:619522, 1/19)

Genes in whose patients this phenotype was looked for and not seen (2):
- GTF3C3 (general transcription factor IIIC subunit 3): neurodevelopmental disorder with dysmorphic facies, brain anomalies, and seizures (OMIM:621201, 0/12)
- PPP2R5C (protein phosphatase 2 regulatory subunit B'gamma): Houge-Janssens syndrome 4 (OMIM:621185, 0/24)

Phenotype: Narrow palpebral fissure
Reduction in the vertical distance between the upper and lower eyelids.
Identifier: HP:0045025
Synonyms: Narrow palpebral fissures; Small opening between the eyelids; Small palpebral fissures
Parent terms: is a Abnormal size of the palpebral fissures
